long-chain fatty acid transmembrane transporter activity
Drosophila melanogaster, Gene Ontology annotations

Enables the transfer of a long-chain fatty acid from one side of a membrane to the other. A long-chain fatty acid has an aliphatic tail containing 13 to 22 carbons.

Identifier: GO:0005324
Parent terms: is a fatty acid transmembrane transporter activity
Aspect: molecular function
Evidence codes: IBA biological aspect of ancestor; ISS sequence or structural similarity

Genes annotated directly (1):
- Abcd1 (ATP binding cassette subfamily D member 1): enables, ISS; IBA

Genes annotated directly: enables, IBA (4):
Abcd3, Fatp1, Fatp2, Fatp3
